Organism: Homo sapiens
Source: DisGeNET, curated associations
Class: Disease or Syndrome

Associated genes (17):
- SERPINA1 (serpin family A member 1): score 0.50; CTD; 1 papers
- ELN (elastin): score 0.40; CTD; 1 papers
- MMP9 (matrix metallopeptidase 9): score 0.40; CTD; 1 papers
- MMP12 (matrix metallopeptidase 12): score 0.40; CTD; 2 papers
- TNF (tumor necrosis factor): score 0.39; CTD; 1 papers
- EPHX1 (epoxide hydrolase 1): score 0.37; CTD; 1 papers
- TGFB1 (transforming growth factor beta 1): score 0.36; CTD; 1 papers
- MMP2 (matrix metallopeptidase 2): score 0.34; CTD; 1 papers
- HMOX1 (heme oxygenase 1): score 0.33; CTD; 1 papers
- ITGB6 (integrin subunit beta 6): score 0.33; CTD; 1 papers
- AGER (advanced glycosylation end-product specific receptor): score 0.32; CTD; 1 papers
- CYP2A6 (cytochrome P450 family 2 subfamily A member 6): score 0.31; CTD; 1 papers
- SMAD3 (SMAD family member 3): score 0.30; GENOMICS_ENGLAND; 1 papers
- TGFB2 (transforming growth factor beta 2): score 0.30; GENOMICS_ENGLAND; 1 papers
- TGFB3 (transforming growth factor beta 3): score 0.30; GENOMICS_ENGLAND; 1 papers
- TGFBR1 (transforming growth factor beta receptor 1): score 0.30; GENOMICS_ENGLAND; 1 papers
- TGFBR2 (transforming growth factor beta receptor 2): score 0.30; GENOMICS_ENGLAND; 1 papers

Disease: Pulmonary Emphysema
UMLS: C0034067
